PYCR1
Homo sapiens, miEAA, miRTarBase mature

microRNAs (38):
- hsa-miR-2355-5p
- hsa-miR-3150a-3p
- hsa-miR-34a-5p
- hsa-miR-3679-3p
- hsa-miR-6827-5p
- hsa-miR-1253
- hsa-miR-4300
- hsa-miR-6810-5p
- hsa-miR-5685
- hsa-miR-6726-5p
- hsa-miR-5591-5p
- hsa-miR-450a-2-3p
- hsa-miR-3912-5p
- hsa-miR-92a-1-5p
- hsa-miR-920
- hsa-miR-1233-3p
- hsa-let-7e-5p
- hsa-miR-3173-3p
- hsa-miR-4271
- hsa-miR-129-2-3p
- hsa-miR-4468
- hsa-miR-6090
- hsa-miR-129-1-3p
- hsa-miR-6763-5p
- hsa-miR-6780b-5p
- hsa-miR-377-5p
- hsa-miR-655-5p
- hsa-miR-2110
- hsa-miR-6891-5p
- hsa-miR-3919
- hsa-miR-6793-3p
- hsa-miR-6086
- hsa-miR-6857-5p
- hsa-miR-4725-3p
- hsa-miR-6081
- hsa-miR-6814-5p
- hsa-miR-940
- hsa-miR-4690-3p
